PMC8482521-mmc7.xlsx-SNAIL Over Exp RNA-tracking Id SNAI1
Homo sapiens, Enrichr library Rummagene transcription factors

Study: PMC8482521
Set type: gene sets mined from supplementary tables of open-access papers
Resource: https://rummagene.com/

Genes (31):
ACSL4, ASAH1, BASP1, CAV1, CD44, CDK1, CLU, CNN3, CRABP2, CTSD, GFRA1, IGSF3, ITGA3, ITGA5, ITPR3, LDLR, MAP1B, MARCKS, MCM4, NIBAN2, NQO1, S100A10, S100A11, S100A16, SLC16A3,
SLC4A7, SMC2, SPC25, SQLE, TAGLN2, TGM2
